# sprouting angiogenesis (GO:0002040)

Organism: Homo sapiens
Source: miEAA, GO Annotations indirect mature

microRNAs (550):
hsa-let-7a-3p, hsa-let-7a-5p, hsa-let-7b-3p, hsa-let-7b-5p, hsa-let-7c-5p, hsa-let-7d-5p, hsa-let-7e-5p, hsa-let-7f-1-3p, hsa-let-7f-2-3p, hsa-let-7f-5p, hsa-let-7g-5p, hsa-let-7i-5p, hsa-miR-1-3p, hsa-miR-1-5p, hsa-miR-101-3p, hsa-miR-101-5p, hsa-miR-103a-3p, hsa-miR-106a-5p, hsa-miR-106b-5p, hsa-miR-107, hsa-miR-10a-5p, hsa-miR-1185-1-3p, hsa-miR-1185-2-3p, hsa-miR-1205, hsa-miR-1207-3p,
hsa-miR-1207-5p, hsa-miR-1208, hsa-miR-122-3p, hsa-miR-122-5p, hsa-miR-1224-3p, hsa-miR-1228-5p, hsa-miR-1236-3p, hsa-miR-124-3p, hsa-miR-1247-3p, hsa-miR-1250-3p, hsa-miR-1252-3p, hsa-miR-1258, hsa-miR-125a-3p, hsa-miR-125a-5p, hsa-miR-125b-5p, hsa-miR-126-3p, hsa-miR-126-5p, hsa-miR-1260a, hsa-miR-1260b, hsa-miR-1266-3p, hsa-miR-127-5p, hsa-miR-1271-5p, hsa-miR-1272, hsa-miR-1277-5p, hsa-miR-128-3p,
hsa-miR-1285-3p, hsa-miR-1288-3p, hsa-miR-129-5p, hsa-miR-1293, hsa-miR-1294, hsa-miR-1297, hsa-miR-1303, hsa-miR-1304-3p, hsa-miR-1307-3p, hsa-miR-130b-5p, hsa-miR-132-3p, hsa-miR-1321, hsa-miR-1322, hsa-miR-133a-3p, hsa-miR-134-5p, hsa-miR-135b-5p, hsa-miR-138-5p, hsa-miR-140-5p, hsa-miR-141-5p, hsa-miR-145-5p, hsa-miR-1468-3p, hsa-miR-1470, hsa-miR-147a, hsa-miR-148a-3p, hsa-miR-150-5p,
hsa-miR-152-3p, hsa-miR-153-5p, hsa-miR-155-5p, hsa-miR-15a-5p, hsa-miR-15b-3p, hsa-miR-15b-5p, hsa-miR-16-1-3p, hsa-miR-16-5p, hsa-miR-17-3p, hsa-miR-17-5p, hsa-miR-181a-5p, hsa-miR-182-5p, hsa-miR-1827, hsa-miR-183-3p, hsa-miR-183-5p, hsa-miR-185-5p, hsa-miR-186-5p, hsa-miR-1909-3p, hsa-miR-190a-3p, hsa-miR-1910-3p, hsa-miR-1915-3p, hsa-miR-192-5p, hsa-miR-194-3p, hsa-miR-195-5p, hsa-miR-196a-3p,
hsa-miR-196a-5p, hsa-miR-196b-5p, hsa-miR-1976, hsa-miR-198, hsa-miR-199a-3p, hsa-miR-199a-5p, hsa-miR-19a-3p, hsa-miR-19b-3p, hsa-miR-200b-3p, hsa-miR-200c-3p, hsa-miR-202-3p, hsa-miR-203a-3p, hsa-miR-205-3p, hsa-miR-205-5p, hsa-miR-206, hsa-miR-20a-5p, hsa-miR-20b-5p, hsa-miR-21-5p, hsa-miR-211-3p, hsa-miR-2113, hsa-miR-215-5p, hsa-miR-216a-3p, hsa-miR-216b-3p, hsa-miR-218-5p, hsa-miR-221-3p,
hsa-miR-222-3p, hsa-miR-222-5p, hsa-miR-223-5p, hsa-miR-2276-3p, hsa-miR-2276-5p, hsa-miR-2355-3p, hsa-miR-23b-3p, hsa-miR-24-1-5p, hsa-miR-24-2-5p, hsa-miR-2467-3p, hsa-miR-25-3p, hsa-miR-25-5p, hsa-miR-26a-5p, hsa-miR-26b-5p, hsa-miR-27a-3p, hsa-miR-27b-3p, hsa-miR-296-5p, hsa-miR-297, hsa-miR-299-3p, hsa-miR-299-5p, hsa-miR-29a-3p, hsa-miR-29b-2-5p, hsa-miR-29b-3p, hsa-miR-29c-3p, hsa-miR-300,
hsa-miR-302d-3p, hsa-miR-3065-5p, hsa-miR-3074-5p, hsa-miR-30a-3p, hsa-miR-30a-5p, hsa-miR-31-3p, hsa-miR-3121-3p, hsa-miR-3124-3p, hsa-miR-3126-5p, hsa-miR-3144-3p, hsa-miR-3149, hsa-miR-3152-3p, hsa-miR-3160-5p, hsa-miR-3163, hsa-miR-3180, hsa-miR-3180-3p, hsa-miR-3183, hsa-miR-3185, hsa-miR-3187-5p, hsa-miR-3190-5p, hsa-miR-3196, hsa-miR-32-5p, hsa-miR-3200-5p, hsa-miR-320a-3p, hsa-miR-320c,
hsa-miR-329-3p, hsa-miR-330-3p, hsa-miR-331-3p, hsa-miR-335-5p, hsa-miR-338-3p, hsa-miR-338-5p, hsa-miR-33a-3p, hsa-miR-342-5p, hsa-miR-34a-5p, hsa-miR-34b-3p, hsa-miR-3529-3p, hsa-miR-3609, hsa-miR-361-5p, hsa-miR-3612, hsa-miR-3613-3p, hsa-miR-362-3p, hsa-miR-363-5p, hsa-miR-3646, hsa-miR-3661, hsa-miR-3662, hsa-miR-3665, hsa-miR-3667-3p, hsa-miR-3667-5p, hsa-miR-367-5p, hsa-miR-3672,
hsa-miR-3675-3p, hsa-miR-3681-3p, hsa-miR-369-3p, hsa-miR-3691-3p, hsa-miR-3714, hsa-miR-371a-5p, hsa-miR-371b-5p, hsa-miR-372-3p, hsa-miR-372-5p, hsa-miR-373-3p, hsa-miR-373-5p, hsa-miR-374a-3p, hsa-miR-374a-5p, hsa-miR-374b-3p, hsa-miR-374b-5p, hsa-miR-374c-5p, hsa-miR-376a-2-5p, hsa-miR-376a-5p, hsa-miR-377-5p, hsa-miR-378a-3p, hsa-miR-379-3p, hsa-miR-380-3p, hsa-miR-381-3p, hsa-miR-383-5p, hsa-miR-3909,
hsa-miR-3922-5p, hsa-miR-3924, hsa-miR-3926, hsa-miR-3927-3p, hsa-miR-3928-5p, hsa-miR-3940-3p, hsa-miR-3940-5p, hsa-miR-3941, hsa-miR-3942-5p, hsa-miR-409-3p, hsa-miR-410-3p, hsa-miR-410-5p, hsa-miR-411-3p, hsa-miR-423-3p, hsa-miR-424-5p, hsa-miR-4252, hsa-miR-4257, hsa-miR-4263, hsa-miR-4270, hsa-miR-4276, hsa-miR-4277, hsa-miR-4279, hsa-miR-4282, hsa-miR-4284, hsa-miR-4286,
hsa-miR-4287, hsa-miR-429, hsa-miR-4294, hsa-miR-4302, hsa-miR-4307, hsa-miR-4326, hsa-miR-4418, hsa-miR-4423-3p, hsa-miR-4431, hsa-miR-4441, hsa-miR-4443, hsa-miR-4448, hsa-miR-4450, hsa-miR-4452, hsa-miR-4458, hsa-miR-4464, hsa-miR-4465, hsa-miR-4469, hsa-miR-4475, hsa-miR-4477b, hsa-miR-4483, hsa-miR-4485-5p, hsa-miR-4495, hsa-miR-4496, hsa-miR-4497,
hsa-miR-4500, hsa-miR-4507, hsa-miR-4514, hsa-miR-451b, hsa-miR-4524a-3p, hsa-miR-4524a-5p, hsa-miR-4524b-5p, hsa-miR-4528, hsa-miR-4537, hsa-miR-455-3p, hsa-miR-4635, hsa-miR-4637, hsa-miR-4638-5p, hsa-miR-4640-3p, hsa-miR-4646-3p, hsa-miR-4655-5p, hsa-miR-4666a-3p, hsa-miR-4667-3p, hsa-miR-4668-5p, hsa-miR-4677-3p, hsa-miR-4678, hsa-miR-4679, hsa-miR-4684-5p, hsa-miR-4685-3p, hsa-miR-4692,
hsa-miR-4693-3p, hsa-miR-4696, hsa-miR-4698, hsa-miR-4703-5p, hsa-miR-4719, hsa-miR-4722-3p, hsa-miR-4722-5p, hsa-miR-4723-3p, hsa-miR-4726-3p, hsa-miR-4735-5p, hsa-miR-4736, hsa-miR-4738-3p, hsa-miR-4739, hsa-miR-4740-3p, hsa-miR-4743-5p, hsa-miR-4753-3p, hsa-miR-4754, hsa-miR-4756-5p, hsa-miR-4760-3p, hsa-miR-4760-5p, hsa-miR-4763-3p, hsa-miR-4768-3p, hsa-miR-4768-5p, hsa-miR-4778-3p, hsa-miR-4781-5p,
hsa-miR-4789-5p, hsa-miR-4793-3p, hsa-miR-483-3p, hsa-miR-484, hsa-miR-486-3p, hsa-miR-487b-3p, hsa-miR-491-5p, hsa-miR-495-3p, hsa-miR-497-5p, hsa-miR-498-5p, hsa-miR-5003-5p, hsa-miR-5009-3p, hsa-miR-5011-5p, hsa-miR-503-5p, hsa-miR-504-5p, hsa-miR-508-5p, hsa-miR-509-3-5p, hsa-miR-509-5p, hsa-miR-511-3p, hsa-miR-517a-3p, hsa-miR-517c-3p, hsa-miR-5189-5p, hsa-miR-5192, hsa-miR-5193, hsa-miR-5195-5p,
hsa-miR-520g-3p, hsa-miR-520h, hsa-miR-532-3p, hsa-miR-548aa, hsa-miR-548ac, hsa-miR-548ae-3p, hsa-miR-548ah-3p, hsa-miR-548aj-3p, hsa-miR-548aj-5p, hsa-miR-548am-3p, hsa-miR-548ap-3p, hsa-miR-548aq-3p, hsa-miR-548as-3p, hsa-miR-548at-3p, hsa-miR-548at-5p, hsa-miR-548aw, hsa-miR-548ay-3p, hsa-miR-548az-5p, hsa-miR-548bb-3p, hsa-miR-548c-3p, hsa-miR-548d-3p, hsa-miR-548e-5p, hsa-miR-548f-5p, hsa-miR-548g-5p, hsa-miR-548h-3p,
hsa-miR-548j-3p, hsa-miR-548m, hsa-miR-548n, hsa-miR-548s, hsa-miR-548t-3p, hsa-miR-548t-5p, hsa-miR-548x-3p, hsa-miR-548x-5p, hsa-miR-548z, hsa-miR-552-5p, hsa-miR-5586-3p, hsa-miR-562, hsa-miR-567, hsa-miR-568, hsa-miR-5680, hsa-miR-5682, hsa-miR-5688, hsa-miR-5692a, hsa-miR-5692b, hsa-miR-5692c, hsa-miR-5693, hsa-miR-5694, hsa-miR-5696, hsa-miR-5697, hsa-miR-570-3p,
hsa-miR-574-5p, hsa-miR-576-5p, hsa-miR-577, hsa-miR-579-3p, hsa-miR-582-5p, hsa-miR-584-3p, hsa-miR-590-5p, hsa-miR-595, hsa-miR-598-5p, hsa-miR-603, hsa-miR-6086, hsa-miR-612, hsa-miR-6134, hsa-miR-615-3p, hsa-miR-616-5p, hsa-miR-618, hsa-miR-631, hsa-miR-633, hsa-miR-642a-5p, hsa-miR-643, hsa-miR-646, hsa-miR-648, hsa-miR-6499-3p, hsa-miR-650, hsa-miR-6501-3p,
hsa-miR-6511a-5p, hsa-miR-6512-3p, hsa-miR-6515-3p, hsa-miR-6516-5p, hsa-miR-655-3p, hsa-miR-657, hsa-miR-658, hsa-miR-660-3p, hsa-miR-661, hsa-miR-664a-3p, hsa-miR-664b-3p, hsa-miR-670-5p, hsa-miR-6716-5p, hsa-miR-6720-5p, hsa-miR-6721-5p, hsa-miR-6722-3p, hsa-miR-6722-5p, hsa-miR-6727-3p, hsa-miR-6733-3p, hsa-miR-6734-3p, hsa-miR-6736-3p, hsa-miR-6741-3p, hsa-miR-6745, hsa-miR-6747-3p, hsa-miR-6748-5p,
hsa-miR-6749-3p, hsa-miR-675-3p, hsa-miR-6754-5p, hsa-miR-6756-5p, hsa-miR-6758-5p, hsa-miR-6759-5p, hsa-miR-676-3p, hsa-miR-6760-3p, hsa-miR-6764-5p, hsa-miR-6766-5p, hsa-miR-6768-5p, hsa-miR-6769a-5p, hsa-miR-6769b-3p, hsa-miR-6769b-5p, hsa-miR-6771-3p, hsa-miR-6777-5p, hsa-miR-6778-3p, hsa-miR-6780a-3p, hsa-miR-6792-5p, hsa-miR-6793-5p, hsa-miR-6798-3p, hsa-miR-6806-3p, hsa-miR-6807-5p, hsa-miR-6808-5p, hsa-miR-6809-3p,
hsa-miR-6812-3p, hsa-miR-6816-5p, hsa-miR-6817-3p, hsa-miR-6823-5p, hsa-miR-6825-5p, hsa-miR-6830-3p, hsa-miR-6831-5p, hsa-miR-6833-3p, hsa-miR-6838-5p, hsa-miR-6840-3p, hsa-miR-6843-3p, hsa-miR-6844, hsa-miR-6845-3p, hsa-miR-6848-3p, hsa-miR-6849-3p, hsa-miR-6852-3p, hsa-miR-6856-5p, hsa-miR-6857-5p, hsa-miR-6860, hsa-miR-6864-3p, hsa-miR-6867-3p, hsa-miR-6867-5p, hsa-miR-6870-3p, hsa-miR-6871-3p, hsa-miR-6873-3p,
hsa-miR-6873-5p, hsa-miR-6875-3p, hsa-miR-6875-5p, hsa-miR-6878-3p, hsa-miR-6880-5p, hsa-miR-6881-3p, hsa-miR-6883-3p, hsa-miR-6887-3p, hsa-miR-6889-5p, hsa-miR-6890-3p, hsa-miR-6892-3p, hsa-miR-6892-5p, hsa-miR-6893-5p, hsa-miR-6894-5p, hsa-miR-7-1-3p, hsa-miR-7-2-3p, hsa-miR-7110-3p, hsa-miR-7111-3p, hsa-miR-7113-3p, hsa-miR-7152-5p, hsa-miR-7154-3p, hsa-miR-718, hsa-miR-765, hsa-miR-766-3p, hsa-miR-766-5p,
hsa-miR-7703, hsa-miR-7845-5p, hsa-miR-7847-3p, hsa-miR-7854-3p, hsa-miR-7856-5p, hsa-miR-8055, hsa-miR-8061, hsa-miR-8084, hsa-miR-8485, hsa-miR-877-3p, hsa-miR-888-5p, hsa-miR-9-5p, hsa-miR-92a-2-5p, hsa-miR-92a-3p, hsa-miR-92b-3p, hsa-miR-93-5p, hsa-miR-939-3p, hsa-miR-940, hsa-miR-942-3p, hsa-miR-942-5p, hsa-miR-95-5p, hsa-miR-96-5p, hsa-miR-98-3p, hsa-miR-98-5p, hsa-miR-99b-5p
